GO term: cerebellum formation
Species: Macaca mulatta
Database: Gene Ontology annotations
Description: The process that gives rise to the cerebellum. This process pertains to the initial formation of a structure from unspecified parts. The cerebellum is the portion of the brain in the back of the head between the cerebrum and the pons. The cerebellum controls balance for walking and standing, modulates the force and range of movement and is involved in the learning of motor skills.
Identifier: GO:0021588
Parent terms: is a anatomical structure formation involved in morphogenesis; part of hindbrain formation; part of cerebellum morphogenesis
Aspect: biological process
Evidence codes: IEA electronic annotation

Genes annotated directly (1):
- WNT1 (Wnt family member 1): involved in, IEA
